Organism: Homo sapiens
Source: Harmonizome dataset PFOCR Pathway Figure Associations 2023
Set type: pathway

Genes (8):
CCL25, CCL20, IL16, LTBR, CCL19, RELB, MADCAM1, IL10

Gene set: PMC3079800__F1
Parenteral Nutrition Impairs Lymphotoxin B Receptor Signaling via NF- KB (Pathway Figure Optical Character Recognition, )
Study: PMC3079800
Link: https://pfocr.wikipathways.org/figures/PMC3079800__F1.html
